# GOBP_CORTICOSTEROID_HORMONE_SECRETION

Organism: Homo sapiens
Source: MSigDB 2026.2.Hs, GO biological process

corticosteroid hormone secretion

Members (18):
CRY2, TSPO, DAB2, GHRL, KCNK9, GAL, WNK4, AGT, TAC1, BMP6, CRHR1, GALR1, KCNQ1, ECRG4, CRH, AGTR1, CRY1, C1QTNF1

Exact source: GO:0035930
